# mammary gland alveolus development (GO:0060749)

Organism: Mus musculus
Source: miEAA, GO Annotations indirect mature

microRNAs (64):
- mmu-miR-195a-5p
- mmu-miR-539-3p
- mmu-miR-329-3p
- mmu-miR-20b-5p
- mmu-miR-17-3p
- mmu-miR-207
- mmu-miR-146a-5p
- mmu-miR-503-5p
- mmu-miR-146a-3p
- mmu-miR-206-3p
- mmu-miR-20a-5p
- mmu-miR-93-5p
- mmu-miR-1903
- mmu-miR-705
- mmu-miR-449a-5p
- mmu-miR-466l-3p
- mmu-miR-124-3p
- mmu-miR-381-3p
- mmu-miR-467f
- mmu-miR-17-5p
- mmu-miR-28a-5p
- mmu-miR-758-3p
- mmu-miR-1949
- mmu-miR-126a-3p
- mmu-miR-106a-5p
- mmu-miR-216a-5p
- mmu-miR-1897-5p
- mmu-miR-344e-3p
- mmu-miR-344d-3p
- mmu-miR-362-3p
- mmu-miR-208b-3p
- mmu-miR-29b-3p
- mmu-miR-466g
- mmu-miR-7b-5p
- mmu-miR-125b-1-3p
- mmu-miR-5101
- mmu-miR-362-5p
- mmu-miR-1843a-5p
- mmu-miR-181a-5p
- mmu-miR-499-5p
- mmu-miR-466o-3p
- mmu-miR-340-5p
- mmu-miR-1955-3p
- mmu-miR-150-5p
- mmu-miR-466f-3p
- mmu-miR-296-5p
- mmu-miR-708-5p
- mmu-miR-466i-3p
- mmu-miR-34a-5p
- mmu-miR-297a-5p
- mmu-miR-669f-3p
- mmu-miR-466m-3p
- mmu-miR-450b-3p
- mmu-miR-302a-3p
- mmu-miR-15a-5p
- mmu-let-7b-5p
- mmu-miR-208a-3p
- mmu-miR-692
- mmu-miR-129-5p
- mmu-miR-1198-5p
- mmu-miR-122-5p
- mmu-miR-184-3p
- mmu-miR-410-3p
- mmu-miR-16-5p
